Charybdis feriata: curated Gene Ontology annotations
Source: UniProt-GOA
Evidence codes: IEP expression pattern; ISS sequence or structural similarity

protein homodimerization activity (molecular function, GO:0042803)
- Q9N2R3 (Tropomyosin Cha f 1.0101): enables, ISS

locomotion (biological process, GO:0040011)
- Q9N2R3: involved in, ISS

muscle system process (biological process, GO:0003012)
- Q9N2R3: involved in, IEP PMID:23393908; involved in, IEP PMID:9819304

regulation of muscle contraction (biological process, GO:0006937)
- Q9N2R3: involved in, ISS
